# CzrA – Toxic Cation Export iModulon

Organism: Bacillus subtilis 168
Source: iModulonDB, dataset nicolas
Method: independent component analysis of an RNA expression compendium
Expression variance explained: 0.55%

Member genes:
- czcO (BSU_26640): unknown [Inorganic ion transport and metabolism]
- S1000 (new_2723805_2723891_c): intergenic region
- czcD (BSU_26650): cation exporter (antiporter) [Inorganic ion transport and metabolism]
- S1001 (new_2724871_2724954_c): 5'UTR of czcD
- S1282 (new_3440953_3441054_c): 5'UTR of cadA

Regulator: CzrA
Function: Resistance to Zn, Cu, Co, Ni, and Cd
Category: Elements
Overlap with the known regulon: precision 100%, recall 83%
